Organism: Homo sapiens
Source: GeneSigDB
Tissue: Breast
Study organism: Human
Platform: affy_HG-Focus
Source paper: PMID 15930270, Table31

Genes (16):
- ADAMTS8 (ADAM metallopeptidase with thrombospondin type 1 motif 8)
- BCL2A1 (BCL2 related protein A1)
- BIRC3 (baculoviral IAP repeat containing 3)
- CSF2 (colony stimulating factor 2)
- CST1 (cystatin SN)
- CXCL1 (C-X-C motif chemokine ligand 1)
- CXCL2 (C-X-C motif chemokine ligand 2)
- CXCL3 (C-X-C motif chemokine ligand 3)
- CXCL6 (C-X-C motif chemokine ligand 6)
- CXCL8 (C-X-C motif chemokine ligand 8)
- IL1B (interleukin 1 beta)
- IL6 (interleukin 6)
- MMP3 (matrix metallopeptidase 3)
- PRSS2 (serine protease 2)
- PRSS3 (serine protease 3)
- TIMP1 (TIMP metallopeptidase inhibitor 1)

Signature: Breast_Milyavsky05_16genes
Table 3. Tumor-forming genetic signature  genes induced in a highly synergistic manner only when both H-Ras and p53 inactivation occurred NOTE
